Organism: Homo sapiens
Source: Gene Ontology annotations
Aspect: biological process
Evidence codes: IEA electronic annotation; IGI genetic interaction

Genes annotated directly (3):
- RAB1A (RAB1A, member RAS oncogene family): involved in, IGI with RAB1B PMID:21680502; IEA
- RAB1B (RAB1B, member RAS oncogene family): involved in, IGI with RAB1A PMID:21680502; IEA
- RAB1C (RAB1C, member RAS oncogene family (pseudogene)): involved in, IEA

Further genes annotated to more specific terms (15):
ABCA2 CCL19 CCL21 CHP1 CTNNB1 IGF1 IL33 MIR181B1 PLCB1 PXYLP1 RAMP1 RECK SLC2A10 SOAT1 TCF7L2

GO term: positive regulation of glycoprotein metabolic process
Any process that activates or increases the frequency, rate or extent of glycoprotein metabolic process.
Identifier: GO:1903020
Synonyms: positive regulation of glycoprotein metabolism; up regulation of glycoprotein metabolic process; up regulation of glycoprotein metabolism; up-regulation of glycoprotein metabolic process; up-regulation of glycoprotein metabolism; upregulation of glycoprotein metabolic process
Parent terms: is a positive regulation of protein metabolic process; is a regulation of glycoprotein metabolic process
Regulates: positively regulates glycoprotein metabolic process
Child terms with annotated genes: positive regulation of glycoprotein biosynthetic process (14); positive regulation of elastin catabolic process (1)
